Organism: Homo sapiens
Source: Gene Ontology annotations
Aspect: biological process
Evidence codes: ISS sequence or structural similarity

Genes annotated directly (1):
- GPR65 (G protein-coupled receptor 65): involved in, ISS

Further genes annotated to more specific terms (22):
- ANXA1 (annexin A1)
- BRD2 (bromodomain containing 2)
- BRD4 (bromodomain containing 4)
- CCL19 (C-C motif chemokine ligand 19)
- CD80 (CD80 molecule)
- CD86 (CD86 molecule)
- EP300 (EP300 lysine acetyltransferase)
- IL12B (interleukin 12B)
- IL12RB1 (interleukin 12 receptor subunit beta 1)
- IL18 (interleukin 18)
- IL23A (interleukin 23 subunit alpha)
- IL23R (interleukin 23 receptor)
- MALT1 (MALT1 paracaspase)
- MIR21 (microRNA 21)
- NFKBID (NFKB inhibitor delta)
- NFKBIZ (NFKB inhibitor zeta)
- NLRP3 (NLR family pyrin domain containing 3)
- OPA1 (OPA1 mitochondrial dynamin like GTPase)
- PRKCZ (protein kinase C zeta)
- RARA (retinoic acid receptor alpha)
- SOCS5 (suppressor of cytokine signaling 5)
- TNFSF4 (TNF superfamily member 4)

GO term: positive regulation of T-helper cell differentiation
Any process that activates or increases the frequency, rate or extent of T-helper cell differentiation.
Identifier: GO:0045624
Synonyms: up regulation of T-helper cell differentiation; up-regulation of T-helper cell differentiation; upregulation of T-helper cell differentiation
Parent terms: is a positive regulation of CD4-positive, alpha-beta T cell differentiation; is a regulation of T-helper cell differentiation; is a positive regulation of immune response
Regulates: positively regulates T-helper cell differentiation
Child terms with annotated genes: positive regulation of T-helper 1 cell differentiation (4); positive regulation of T-helper 2 cell differentiation (6); positive regulation of T-helper 17 cell differentiation (12)
